# MV411

Organism: Homo sapiens
Source: Harmonizome dataset CCLE Cell Line Gene CNV Profiles
Set type: cell line
Association: gene-cell line associations by copy number variation of gene across cell lines
Measurement: copy number variation by microarray

Human acute myelocytic leukemia cell line. (BRENDA Tissue and Enzyme Source Ontology, BTO_0004479)

High copy number (44):
- CDH13 (cadherin 13)
- TNXB (tenascin XB)
- PTK2 (protein tyrosine kinase 2)
- NUTM2A-AS1 (NUTM2A antisense RNA 1)
- LINC02167 (long independently transcribed non-coding RNA 2167)
- USP17L4 (ubiquitin specific peptidase 17 like family member 4)
- FZR1 (fizzy and cell division cycle 20 related 1)
- DOHH (deoxyhypusine hydroxylase)
- CACTIN-AS1 (CACTIN antisense RNA 1)
- TBXA2R (thromboxane A2 receptor)
- GIPC3 (GIPC PDZ domain containing family member 3)
- TEKTIP1 (tektin bundle interacting protein 1)
- HMG20B (high mobility group 20B)
- MFSD12 (major facilitator superfamily domain containing 12)
- CACTIN (cactin, spliceosome C complex subunit)
- PIP5K1C (phosphatidylinositol-4-phosphate 5-kinase type 1 gamma)
- TJP3 (tight junction protein 3)
- SMIM24 (small integral membrane protein 24)
- ZFR2 (zinc finger RNA binding protein 2)
- MATK (megakaryocyte-associated tyrosine kinase)
- RAX2 (retina and anterior neural fold homeobox 2)
- APBA3 (amyloid beta precursor protein binding family A member 3)
- MRPL54 (mitochondrial ribosomal protein L54)
- S1PR4 (sphingosine-1-phosphate receptor 4)
- GNA15 (G protein subunit alpha 15)
- GNA11 (G protein subunit alpha 11)
- TLE6 (TLE family member 6, subcortical maternal complex member)
- TLE5 (TLE family member 5, transcriptional modulator)
- MIR637 (microRNA 637)
- DAPK3 (death associated protein kinase 3)
- TLE2 (TLE family member 2, transcriptional corepressor)
- SNORD37 (small nucleolar RNA, C/D box 37)
- EEF2 (eukaryotic translation elongation factor 2)
- DIRAS1 (DIRAS family GTPase 1)
- SLC39A3 (solute carrier family 39 member 3)
- ZNF555 (zinc finger protein 555)
- ZNF554 (zinc finger protein 554)
- ZNF556 (zinc finger protein 556)
- SGTA (small glutamine rich tetratricopeptide repeat co-chaperone alpha)
- THOP1 (thimet oligopeptidase 1)
- ZNF57 (zinc finger protein 57)
- ZNF77 (zinc finger protein 77)
- NMRK2 (nicotinamide riboside kinase 2)
- ATCAY (ATCAY kinesin light chain interacting caytaxin)

Low copy number (14):
- UBE2K (ubiquitin conjugating enzyme E2 K)
- STARD13 (StAR related lipid transfer domain containing 13)
- ZDHHC11 (zDHHC palmitoyltransferase 11)
- FOXN3 (forkhead box N3)
- XG (Xg glycoprotein (Xg blood group))
- DOCK4 (dedicator of cytokinesis 4)
- NUP62 (nucleoporin 62)
- IL4I1 (interleukin 4 induced 1)
- KRTAP2-3 (keratin associated protein 2-3)
- KRTAP2-2 (keratin associated protein 2-2)
- DSCAM (DS cell adhesion molecule)
- MIR5009 (microRNA 5009)
- BNC2 (basonuclin zinc finger protein 2)
- TPTE (transmembrane phosphatase with tensin homology)
